nucleotide-excision repair factor 3 complex
Schizosaccharomyces pombe, Gene Ontology annotations

One of several protein complexes involved in nucleotide-excision repair; possesses endodeoxynuclease and DNA helicase activities. In S. cerevisiae, it is composed of Rad2p and the core TFIIH-Ssl2p complex (core TFIIH is composed of Rad3p, Tfb1p, Tfb2p, Ssl1p, Tfb4p and Tfb5p. Note that Ssl2p is also called Rad25p).

Identifier: GO:0000112
Synonyms: NEF3 complex
Parent terms: is a nucleotide-excision repair complex
Aspect: cellular component
Evidence codes: IBA biological aspect of ancestor; IEA electronic annotation; IGI genetic interaction; ISO sequence orthology

Genes annotated directly (6):
- pmh1 (transcription factor TFIIK complex ubiquitin-protein ligase E3 subunit, Pmh1): part of, ISO
- ptr8 (transcription factor TFIIH complex ERCC-3 subunit Ptr8): part of, IBA
- rad13 (DNA repair nuclease Rad13): part of, IBA
- rad15 (transcription factor TFIIH complex subunit Rad15): part of, IGI with SGD:S000000973 PMID:1534406; IEA
- tfb1 (transcription factor TFIIH complex subunit Tfb1): part of, ISO
- tfb2 (transcription factor TFIIH complex subunit Tfb2): part of, ISO
